Organism: Mus musculus
Source: Gene Ontology annotations
Aspect: biological process
Evidence codes: IEA electronic annotation

Genes annotated directly (2):
- Il22ra1 (interleukin 22 receptor, alpha 1): involved in, IEA
- Il22ra2 (interleukin 22 receptor, alpha 2): involved in, IEA

GO term: interleukin-22-mediated signaling pathway
The series of molecular signals initiated by interleukin-22 binding to its receptor on the surface of a target cell, and ending with the regulation of a downstream cellular process, e.g. transcription.
Identifier: GO:0140865
Synonyms: IL-22-mediated signaling pathway; interleukin-22-mediated signalling pathway
Parent terms: is a cytokine-mediated signaling pathway
